Organism: Saccharomyces cerevisiae S288C
Source: Alliance of Genome Resources disease annotations
Evidence codes: IEA electronic annotation; ISS sequence or structural similarity

Associated genes (8):
- FAA1 (long-chain fatty acid-CoA ligase FAA1): implicated via orthology, IEA based on Acsl (Dme)
- FAA3 (long-chain fatty acid-CoA ligase FAA3): implicated via orthology, IEA based on Acsl (Dme)
- FAA4 (long-chain fatty acid-CoA ligase FAA4): implicated via orthology, IEA based on Acsl (Dme)
- GDI1 (Gdi1p): implicated via orthology, IEA based on GDI1 (Hsa), Gdi1 (Mmu)
- RNA15 (Rna15p): implicated via orthology, IEA based on CSTF2 (Hsa)
- SKY1 (serine/threonine protein kinase SKY1): implicated via orthology, IEA based on SRPK3 (Hsa)
- TRM7 (tRNA methyltransferase TRM7): implicated, ISS based on FTSJ1 (Hsa) PMID:25404562; ISS based on FTSJ1 (Hsa) PMID:26310293
- TRM732 (tRNA methylation protein TRM732): implicated, ISS based on THADA (Hsa) PMID:25404562

Further genes annotated to more specific terms (7):
CLA4 SKM1 STE20 TOM1 UBP8 YHP1 YPK3

Disease: non-syndromic X-linked intellectual disability
A non-syndromic intellectual disability characterized by a X-linked inheritance pattern.
Identifier: DOID:0050776
Synonyms: X-linked non-specific mental retardation
Parent terms: is a non-syndromic intellectual disability; is a X-Linked Intellectual Developmental Disorders
Child terms with annotated genes: non-syndromic X-linked intellectual disability 19 (1); non-syndromic X-linked intellectual disability ARX-related (1); non-syndromic X-linked intellectual disability 50 (1); non-syndromic X-linked intellectual disability 9 (1); non-syndromic X-linked intellectual disability 105 (1); non-syndromic X-linked intellectual disability 63 (3); non-syndromic X-linked intellectual disability 30 (3); non-syndromic X-linked intellectual disability 41 (1)
